Organism: Homo sapiens
Source: Harmonizome dataset ClinVar Gene-Phenotype Associations
Set type: phenotype
Association: gene-phenotype associations by crowd-sourced curation
Measurement: genetic association by literature curation

Genes (2):
LEPR MC4R

Gene set: Obesity
An eating-related disorder in which excess body fat has accumulated to such an extent that health may be negatively affected. It is commonly defined as a body mass index (weight divided by height squared) of 30 kg/m2 or higher.. A status with BODY WEIGHT that is grossly above the acceptable or desirable weight, usually due to accumulation of excess FATS in the body. The standards may vary with age, sex, genetic or cultural background. In the BODY MASS INDEX, a BMI greater than 30.0 kg/m2 is considered obese, and a BMI greater than 40.0 kg/m2 is considered morbidly obese (MORBID OBESITY). (Experimental Factor Ontology, EFO_0001073)
Link: http://www.omim.org/entry/601665
